Organism: Homo sapiens
Source: Harmonizome dataset COMPARTMENTS Text-mining Protein Localization Evidence Scores 2025
Set type: cellular component
Association: protein-cellular component associations from automated text-mining of biomedical literature
Measurement: association by text-mining

Genes (1000):
CD63, CD9, CD81, TSG101, AGO2, TGFB1, IL6, F3, IL1B, TNF, IL10, RAB27A, ARRDC1, ENG, NT5E, SDCBP, HSPA4, PDCD6IP, CD82, AKT1, ANXA5, IFNG, CD8A, CD4, CXCL8,
CCL2, ICAM1, CD44, FLOT1, EGFR, ARF6, SMPD3, CD274, PTEN, PTPRC, DICER1, ITGA2B, CXCL12, PIK3CA, STAT3, PIK3CG, THY1, PIK3CB, CLSTN1, FBF1, HSP90AB1, CD34, HSP90AA1, MMP9, CXCR4,
HIF1A, ANXA1, VPS4A, TLR4, FASLG, TP53, CTNNB1, RAB27B, ITGB1, PECAM1, EPCAM, MTOR, CANX, SDCBP2, SMPD2, FN1, DROSHA, VCAM1, EGF, IL4, MFGE8, IGF1, ITGAM, GAPDH, IL1A,
FGF7, CD86, CD47, CD40, ANXA2, ERVW-1, INS, ERVFRD-1, BSG, MMP2, CCL5, IDO1, VWF, CSF2, ERV3-1, KLRK1, ERBB2, XPO5, CASP3, IL2, PROM1, BCL2, CD40LG, RAB35, PIWIL4,
PDCD4, CD80, ANXA8L1, PIWIL1, ITGB3, SELE, NFKB1, GPC1, CAV1, HSPA8, ANGPT1, CDH5, FOXP3, MYC, DGCR8, CD19, IL18, CASP1, TNFAIP6, GP1BA, HMGB1, CSF3, FGF3, FGF4, FGF9,
FGF18, FGF5, FGF20, FGF6, FGF10, TLR2, FGF17, FGF22, FGF16, MCAM, CXCL10, KDR, FGF8, RAB11A, FLOT2, IL13, FZR1, RAB22A, SERPINE1, HNRNPA2B1, THBS1, TINAGL1, CXXC1, CCL3, TIMP1,
SELPLG, CTLA4, TLR7, APOE, CXCL1, PF4, IDO2, RHOA, SDC1, SCARB1, MRC1, MAPK3, LAMP1, ENTPD1, ADAM10, SRC, RUNX2, TSPAN8, MMP14, PDCD6, CD59, L1CAM, SMPD1, BDNF, TFRC,
KIT, SIRT1, IGF1R, NPM1, PLG, KLF4, TIMD4, SCARB2, TLR3, CCR2, CD24, AGFG1, CSRP1, MUC1, SOX2, FGF13, CD36, MYH14, GYPE, CSF1, ZNF395, SPRED1, CD37, POU5F1, CD163,
NGF, APP, FAM110A, CCR5, PKM, HLA-G, TNFSF11, SLTM, MMP1, SMAD2, NANOG, CCN2, CD55, C3, MPO, SNCA, CX3CL1, LGALS3, GJA1, PDGFRB, VAMP3, THBD, RAB5A, WNT5A, CCND1,
FCGR3B, PTGS2, AGXT, ZEB1, PPARG, NOTCH1, CEACAM5, LOC124905743, MMP3, TIMP2, NANOS3, TLR9, CD151, CCL4, MYD88, BMP2, BAX, SOCS1, CEL, IFNA1, DNAH8, PGF, SNAI1, APOA1, STAT1,
F7, LCN2, GOLGA2, LGALS3BP, ANPEP, CD38, CLEC1B, F2R, ANXA6, CD28, CD68, P2RY12, BIRC5, PLAT, HSP90B1, CDKN2A, MMP13, FLT1, PDCD1, PF4V1, TNFSF10, PIK3C3, NCAM1, CD276, SMAD3,
ACE2, HMOX1, IL15, PLD2, GSK3B, BGLAP, CDH2, TJP1, SIRPA, GZMB, AHSG, ROCK1, BRAF, ANGPT2, ITGA5, IL33, VTA1, ANO6, LGALS9, AGO1, PDPN, GSDMD, ELANE, ITGAX, CALR,
ADAM17, JUN, ESR1, PLAU, JAK2, HAVCR2, IFNB1, TRAF6, TFPI, ELAVL1, ANG, KLF2, SHH, IRAK1, STAM, LEP, IL7, CD53, YBX1, SOX9, GP9, CXCR2, SMAD4, TIMP3, IL5,
SNAP23, PDGFRA, DPP4, AXL, ITGB2, TLR8, EDN1, UMOD, ERLN, ABCA1, BACE1, SYNCRIP, TMC6, FOXO1, LGALS9C, SOD1, PPBP, HGS, ADIPOQ, BCL2L1, FOXO3, DKK1, ZEB2, TMPRSS2, ALCAM,
TEK, TGFB2, RNASEH1, TNRC6A, KITLG, LTF, JAG1, CXCL2, TGFB3, MAGEA3, CXCL5, ITGA4, PRNP, VAMP7, CXCL9, EFNA3, PTK2, CD69, SOCS3, CDC42, TNFRSF11B, SYP, GP6, TARDBP, TGFBR2,
IL3, CCL20, CASP8, CHAMP1, KCTD11, CYCS, CD83, THPO, HSPA1B, RAB31, CX3CR1, TTF2, LMLN, TNFRSF1A, ACE, CLU, VEGFC, HSPA5, TRIM26, STEAP3, WNT3A, COL1A1, LAMP2, MGMT, RIPK2,
ACAN, CSF1R, AQP2, DNMT1, P2RX7, S100A4, EZH2, SP7, STAT6, EPHA2, CEACAM8, ABCB1, HMGA2, ELSPBP1, MVP, EPAS1, FOLH1, A2M, LIF, MAPT, AFF1, POSTN, LOX, CD209, TGFA,
ACTN4, TERT, ITGAV, CGAS, CDK6, CXCR3, APOB, DLL4, SMAD7, SLC2A1, IGF2, HSPB3, CXCL16, NES, SELL, PLAUR, GSN, CYBB, WNT4, IL22, PDCD1LG2, BECN1, C1D, ITGA2, LILRB2,
F8, VPS72, IL11, VPS4B, RAB5B, CXCL11, CTSG, IDH1, IL1R1, GPT, GFAP, ENO1, NRP1, CCR7, SERPINA1, MERTK, OCLN, TP53INP1, HSPB1, B2M, MMEL1, SERPINF1, ALK, ADAMTS5, PANX1,
MAPK1, ZNF160, PROCR, TGFBR1, NCR3, ABL1, SPHK1, GCG, DNMT3A, CST3, PCNA, CASP9, HSPB2, ITGAL, ST8SIA2, FGF1, RBM8A, VTN, CDH17, STOM, YWHAZ, MCL1, CXCR1, ARG2, SCIN,
PADI4, BCL2L11, CCL22, IRS1, RETNLB, SIGLEC1, NOTCH3, CREB1, LGALS13, AGER, VNN1, MSN, H3C7, ITIH4, RIGI, GLB1, ZNF85, KRT19, FUT4, TWIST1, FABP4, CD226, NTRK1, LDLRAP1, GATA4,
CLDN5, IGSF8, GAS6, H3C13, AIF1, KRT18, FCGR2A, CDPF1, AREG, RECK, SNAI2, H3-5, H3-7, ABCG2, ATG5, H3-4, CCL7, PTGFRN, ITGA6, SERPING1, ACHE, ETS1, SERPINF2, NFE2L2, TARBP2,
YKT6, NRAS, BMP7, CTSS, BRCA1, UPRT, RFXAP, KNG1, RETN, LAG3, CD33, FGFR1, SYNGR2, IL6R, FUS, ALPL, MICB, HAVCR1, RALA, PODXL, CTSB, E2F1, CD46, NDFIP1, PSMA7,
BMP4, CFL2, ABCC1, SLC2A4, EZR, ADAMTS13, HBEGF, ATM, IL1RN, VAMP2, PPARGC1A, KLRD1, TUG1, HPX, ULBP1, CCL11, PPARA, CDK4, CD247, AGTR2, SYK, MINDY4, STAT5A, HRAS, RAB7A,
CCND2, LIN28A, PIR, SEMA3A, MEF2C, EDIL3, NGFR, CCR1, NAMPT, ASGR1, CDKN1B, INSR, ITGA3, MYB, ATG7, PTGDR, ITGB4, PIK3R2, STX2, C5AR1, RAB8A, SOCS5, NTF3, BCR, FCGR1A,
SPARC, NEDD4, MMUT, ADM, FPR2, MMP7, JAK1, RHOT1, MGP, CCL21, FBXW7, DNMT3B, POU3F3, PRTN3, PARP1, KL, ARF1, S100B, SMAD5, RAB2B, NOTCH2, APAF1, COL18A1, GDF15, E2F3,
PLA2G2A, HDAC4, TNFRSF10B, COMMD3-BMI1, MDM2, PTX3, CHMP4C, PGR, ANXA7, RNF103-CHMP3, DCN, CA9, SERPINC1, CCL17, IL9, THBS2, CTSD, ATP7A, HSPB6, CHI3L1, DDX53, VPS28, STAT5B, TXNIP, PDGFB,
AGTR1, MECP2, AIM2, CCL18, B4GALT3, TREM2, PKNOX1, HDAC9, NEFL, PARK7, ATP12A, ATP4A, CADM1, STC1, LDHA, CD200, NANOS2, FLNA, CDA, EHD4, TSPAN6, GSTP1, SPHK2, CD79A, SYT1,
MYCN, MAPK8, CCM2, MSLN, SOX4, POTEF, CHMP2A, PLA2G10, IRF3, STX1A, CXCL13, WNT1, SLC1A2, GPX5, PGK1, FGF21, GLIPR1L1, VPS36, STX4, VEGFD, CNTF, ABCG1, INPP5D, C4A, ADORA2A,
HOXD10, CCL1, LTA, FASN, DNM2, MOG, MARCKS, IGFBP3, PDGFA, SYTL4, CALM3, SYN1, YAP1, TNFSF13B, OLR1, CFTR, WNT10B, CTSK, NOX4, CFH, TGM2, CTNS, TNFRSF9, PRKACB, TNFSF4,
CHMP6, LIN28B, XIAP, IGFBP2, CSE1L, RHOB, PVR, AMBP, NFKBIA, APOD, MMP12, EPRS1, EFNB2, PTGER4, CD1C, PPIA, MAP2K1, WNT11, HLA-A, UCHL1, ALDH1A1, GZMA, CSPG4, CALML5, ACP5,
PCSK9, DKK3, TLN1, EML4, RPS6KB1, F9, GOLPH3, SOD2, TNFRSF4, CCL8, CD1D, GLI1, CPB2, MARCHF8, PRDX1, BMPR2, CCRL2, TSPAN1, PRKACG, SRY, GPX3, LOXL2, ATP2B4, BIN1, P2RY1,
CALML3, CALML6, CALML4, CCR6, CTTN, TIGIT, HCLS1, WNT5B, SOX6, MEX3C, SYT7, RDX, ENTPD8, ICAM3, CD27, RASSF1, ADGRE2, HNRNPA1, FOS, PRG2, ADGRE5, AQP5, IDE, VCAN, RAB2A,
MAP1LC3B, LCK, FURIN, KLF5, FLT4, ENPP2, ERBB3, SPRY1, SFRP2, CDK2, XKR8, TGFBR3, FGA, MSTN, APOBEC3G, KRTAP5-4, B4GALT2, TLR1, IDH2, PTPN11, ROCK2, COL2A1, JMJD6, NCR2, SPDL1,
GNLY, VAMP8, EIF2AK3, VPS25, DAND5, LRG1, CISH, FOXM1, FCGR2B, EEF1A1, ENPP1, ADAM7, GAD2, TCHP, ENO2, EEA1, RHOC, GPX8, GPX2, EGR1, CEBPA, FLT3, LRP2, ZAP70, SEPTIN9,
PINK1, SDC4, GPX6, GAP43, APOH, TSPAN18, GPX7, IFNA2, CCR3, IL2RA, TRPC5, RAP1B, CLDN7, BST2, DIAPH3, DKK2, SIRT6, RNASE13, TSPAN4, SFRP1, BAK1, VEGFB, EXPH5, CP, MYH9,
EPB41L3, TET2, MITF, VASH1, GATA3, PTRH2, FADD, PDGFD, PRPH2, PRDX2, FYN, VASN, SPI1, CHMP1A, IGFBP7, HIF1AN, CD109, KEAP1, TGM4, ETS2, MMP10, MLKL, ENTPD3, SOST, PTHLH,
ADAM9, CXCR5, RNF7, DLK1, ANXA3, NLRC4, OXT, TBC1D2B, NPPB, ISG15, FGB, RBFOX3, DNM1L, PSEN1, AKT3, S1PR1, LRP6, IRF1, GSDMA, NCR1, IBSP, CCNG1, C3AR1, TSPAN14, TBK1,
AZGP1, CTRL, PTCH1, TNNI3, SLC1A3, ITCH, FSCN1, BTG2, EIF2AK2, ILK, COL1A2, SST, PTAFR, PPP1R9B, RUNX1, ACKR3, STAM2, TSLP, POMC, ICOS, CD2, RAB4A, TAGLN, LILRB1, ATG12,
CLTC, ITGAE, NPPA, ANGPTL4, VDAC1, RAB9A, TLR6, HNRNPDL, EFNA1, WT1, HOXB4, MYOCD, H2BC21, DNTT, TYRO3, ULBP2, NFATC1, KRT8, IRF4, SIDT1, NLRP1, IL16, MMP8, SNAP25, ARF3

Gene list: Microvesicle
Link: http://amigo.geneontology.org/amigo/term/GO:1990742
